cellular response to osmotic stress
Mus musculus, Gene Ontology annotations

Any process that results in a change in state or activity of a cell (in terms of movement, secretion, enzyme production, gene expression, etc.) as a result of a stimulus indicating an increase or decrease in the concentration of solutes outside the organism or cell.

Identifier: GO:0071470
Synonyms: cellular osmotic response; cellular osmotic stress response
Parent terms: is a response to osmotic stress; is a cellular response to chemical stress; is a cellular response to abiotic stimulus
Child terms with annotated genes: osmosensory signaling pathway (9); intrinsic apoptotic signaling pathway in response to osmotic stress (2); cellular response to non-ionic osmotic stress (1); cellular response to salt stress (27); cellular hyperosmotic response (33); cellular hypotonic response (11)
Aspect: biological process
Evidence codes: IDA direct assay; IEA electronic annotation; IMP mutant phenotype; ISO sequence orthology; ISS sequence or structural similarity; NAS non-traceable author statement

Genes annotated directly (15):
- Slc2a4 (solute carrier family 2 (facilitated glucose transporter), member 4): acts upstream of or within, IDA PMID:18227281
- Vps13a (vacuolar protein sorting 13A): acts upstream of or within, IMP PMID:26921443
- Rptor (regulatory associated protein of MTOR, complex 1): involved in, NAS PMID:17041623
- Trpv4 (transient receptor potential cation channel, subfamily V, member 4): involved in, IMP PMID:18174177
- Lrrc8d (leucine rich repeat containing 8D): involved in, ISS; ISO; IEA
- Ang (angiogenin, ribonuclease, RNase A family, 5): involved in, IDA PMID:24752898
- Lrrc8e (leucine rich repeat containing 8 family, member E): involved in, ISS; IEA; ISO
- Relb (Relb proto-oncogene, NFKB subunit): involved in, ISO; IEA
- Mtor (mechanistic target of rapamycin kinase): involved in, NAS PMID:17041623
- Ddx3x (DEAD box helicase 3, X-linked): involved in, ISS; ISO
- Lrrc8c (leucine rich repeat containing 8 family, member C): involved in, ISO; IEA
- Pkd2 (polycystin 2, transient receptor potential cation channel): involved in, IEA; ISO
- Dysf (dysferlin): acts upstream of or within, IMP PMID:24302765
- Nlk (nemo like kinase): involved in, IEA; ISO
- Mlst8 (MTOR associated protein, LST8 homolog (S. cerevisiae)): involved in, NAS PMID:17041623

Genes annotated directly: involved in, ISO (6):
Map2k7 Serpinb6a Serpinb6b Serpinb6c Serpinb6d Serpinb6e

Complexes and other annotated entities (1):
- mTORC1 complex: involved in, NAS PMID:17041623

Further genes annotated to more specific terms (51):
- Mir30b (microRNA 30b)
- Slc4a11 (solute carrier family 4, sodium bicarbonate transporter-like, member 11)
- Ybx3 (Y box protein 3)
- Errfi1 (ERBB receptor feedback inhibitor 1)
- Mir29b-1 (microRNA 29b-1)
- Tspo (translocator protein)
- Casp3 (caspase 3)
- Pck1 (phosphoenolpyruvate carboxykinase 1, cytosolic)
- Epo (erythropoietin)
- Atp1a1 (ATPase, Na+/K+ transporting, alpha 1 polypeptide)
- Zfp36l1 (zinc finger protein 36, C3H type-like 1)
- Casp1 (caspase 1)
- Scn7a (sodium channel, voltage-gated, type VII, alpha)
- Xrcc6 (X-ray repair cross complementing 6)
- Akt1 (Akt serine/threonine kinase 1)
- Nlrp3 (NLR family, pyrin domain containing 3)
- Wnk1 (WNK lysine deficient protein kinase 1)
- Mir434 (microRNA 434)
- Slc2a1 (solute carrier family 2 (facilitated glucose transporter), member 1)
- Scn2a (sodium channel, voltage-gated, type II, alpha)
- Akr1b1 (aldo-keto reductase family 1 member B)
- Mir29b-2 (microRNA 29b-2)
- Mir99a (microRNA 99a)
- Mir137 (microRNA 137)
- Xrcc5 (X-ray repair complementing 5)
- Mir204 (microRNA 204)
- Wnk3 (WNK lysine deficient protein kinase 3)
- Rcsd1 (RCSD domain containing 1)
- Mir9-2 (microRNA 9-2)
- Mir100 (microRNA 100)
- Fxyd2 (FXYD domain-containing ion transport regulator 2)
- Trpv3 (transient receptor potential cation channel, subfamily V, member 3)
- Slc12a6 (solute carrier family 12, member 6)
- Clcn2 (chloride channel, voltage-sensitive 2)
- Stk39 (serine/threonine kinase 39)
- Aqp5 (aquaporin 5)
- Mir9-3 (microRNA 9-3)
- Capn3 (calpain 3)
- Pycard (PYD and CARD domain containing)
- Oxsr1 (oxidative-stress responsive 1)
- Mir7b (microRNA 7b)
- Fbp1 (fructose bisphosphatase 1)
- Aqp1 (aquaporin 1)
- Cab39 (calcium binding protein 39)
- Mir9-1 (microRNA 9-1)
- Ninj1 (ninjurin 1)
- Slc12a1 (solute carrier family 12, member 1)
- Ptgs2 (prostaglandin-endoperoxide synthase 2)
- Mylk (myosin, light polypeptide kinase)
- Mir29c (microRNA 29c)
- Mir451a (microRNA 451a)
